Relations of Homo sapiens ZNF175 in MSigDB transcription factor motif sets, through Pathway Commons

ZNF175 has its expression controlled by ETS1.